Disease: autosomal dominant hyper-IgE syndrome 1 with recurrent infections
Species: Xenopus laevis
Database: Alliance of Genome Resources disease annotations
Description: A hyper IgE syndrome that has material basis in heterozygous mutation in the STAT3 gene on chromosome 17q21.
Identifier: DOID:3261
Synonyms: autosomal dominant HIES; Buckley syndrome; HIES1; hyper IgE recurrent infection syndrome 1; hyper-IgE recurrent infection syndrome 1, autosomal dominant; hyper-IgE recurrent infection syndrome, autosomal dominant
Parent terms: is a autosomal dominant disease; is a hyper IgE syndrome
Evidence codes: IEA electronic annotation

Associated genes (3):
- il4r.L (interleukin 4 receptor L homeolog): implicated via orthology, IEA based on IL4R (Hsa)
- il4r.S (interleukin 4 receptor S homeolog): implicated via orthology, IEA based on IL4R (Hsa)
- stat3.L (signal transducer and activator of transcription 3 gene 1 L homeolog): implicated via orthology, IEA based on STAT3 (Hsa)
